Regulon: SOL1 binding targets (part 1 of 2)
Species: Arabidopsis thaliana
Database: Plant Cistrome DAP-seq (O'Malley et al. 2016)
Family: CPP
GEO sample: GSM1925274
Assay: DAP-seq on PCR-amplified, unmethylated leaf genomic DNA
Peaks: 13916
Target rule: peak summit from 1,000 bp upstream to 200 bp downstream of the gene start

Genes with a peak near their start (5324):
3xHMG-box1, 3xHMG-box2, 4CL3, 4CL8, 5PTASE11, A/N-InvB, A/N-InvF, AAE16, AAE5, AAH, AAP2, AAP3, AAP5, AAP7, AAS, ABA4, ABAP1, ABCA2, ABCA3, ABCA7, ABCB16, ABCB19, ABCB27, ABCB29, ABCB7,
ABCC12, ABCC13, ABCD1, ABCE1, ABCF5, ABCG13, ABCG14, ABCG18, ABCG19, ABCG22, ABCG23, ABCG24, ABCG32, ABCG35, ABCG38, ABCG8, ABCI10, ABCI12, ABF2, ABF4, ABI1, ABI3, ABIL2, ABO3, ACA.l,
ACA10, ACD11, ACHT4, ACI1, ACL5, ACLB-1, ACOS5, ACR1, ACR11, ACS, ACS10, ACS2, ACS6, ACS9, ACT1, ACT9, ACX2, ACX5, ADA2B, ADCL, ADF1, ADF10, ADF5, ADF9, ADL6,
ADNT1, ADS1, AFB2, AFB4, AFH14, AGD1, AGD5, AGD8, AGL16, AGL23, AGL26, AGL29, AGL31, AGL34, AGL48, AGL53, AGL6, AGL61, AGL62, AGL8, AGL90, AGL95, AGO2, AGO4, AGO5,
AGP10, AGP12, AGP3, AGP41, AGT, AGT3, AHG1, AHL19, AHL22, AHP1, AIG1, AIG2L, AIL6, AILP1, AIR1, AIR9, AKR4C8, AL6, ALA1, ALB1, ALD1, ALDH11A3, ALDH12A1, ALDH2C4, ALDH3F1,
ALE1, ALKBH2, ALL1, ALN, ALP, ALPHA-VPE, ALY3, ALY4, AMT1;2, ANL2, ANNAT2, ANT1, ANTR2, ANX2, AO, AO1, AOC1, AOR, AOS, AP2, AP4.3A, APC10, APG7, APG8A, APK,
APK1A, APK2B, APK3, APL1, APL3, APO1, APRR2, APRR4, APRR6, APS2, APT3, APTX, APX6, ARA-2, ARAC1, ARAC5, ARD4, ARF13, ARF9, ARFA1E, ARFB1A, ARFB1B, ARFC1, ARG1, ARI9,
ARK3, ARLA1A, ARO3, ARPC1A, ARR4, ArRABA1h, ARV2, AS1, ASA2, ASD2, ASE1, ASG1, ASG5, ASL1, ASL5, ASY2, AT1G01073, AT1G01210, AT1G01310, AT1G01355, AT1G01440, AT1G01448, AT1G01630, AT1G01710, AT1G01830,
AT1G01840, AT1G02260, AT1G02320, AT1G02610, AT1G02620, AT1G02630, AT1G02650, AT1G02870, AT1G02890, AT1G02952, AT1G03210, AT1G03220, AT1G03495, AT1G03620, AT1G03710, AT1G03743, AT1G03810, AT1G04030, AT1G04040, AT1G04140, AT1G04171, AT1G04280, AT1G04295, AT1G04340, AT1G04350,
AT1G04390, AT1G04430, AT1G04770, AT1G04790, AT1G04890, AT1G04900, AT1G04910, AT1G05020, AT1G05090, AT1G05150, AT1G05170, AT1G05290, AT1G05291, AT1G05340, AT1G05380, AT1G05440, AT1G05450, AT1G05540, AT1G05562, AT1G06000, AT1G06010, AT1G06070, AT1G06090, AT1G06440, AT1G06450,
AT1G06640, AT1G06860, AT1G06925, AT1G06930, AT1G06980, AT1G07070, AT1G07135, AT1G07175, AT1G07280, AT1G07580, AT1G07690, AT1G07747, AT1G07930, AT1G07940, AT1G08220, AT1G08230, AT1G08310, AT1G08800, AT1G09060, AT1G09170, AT1G09190, AT1G09245, AT1G09440, AT1G09470, AT1G09480,
AT1G09520, AT1G09650, AT1G09880, AT1G10020, AT1G10140, AT1G10390, AT1G10490, AT1G10590, AT1G10650, AT1G10652, AT1G10690, AT1G10717, AT1G10780, AT1G10800, AT1G10810, AT1G10865, AT1G11070, AT1G11112, AT1G11160, AT1G11390, AT1G11540, AT1G11608, AT1G11630, AT1G11640, AT1G11660,
AT1G11740, AT1G11800, AT1G11860, AT1G11880, AT1G12010, AT1G12080, AT1G12330, AT1G12470, AT1G12530, AT1G12590, AT1G12790, AT1G13195, AT1G13360, AT1G13370, AT1G13460, AT1G13510, AT1G13520, AT1G13605, AT1G13607, AT1G13608, AT1G13680, AT1G13830, AT1G13840, AT1G13940, AT1G14180,
AT1G14190, AT1G14310, AT1G14480, AT1G14580, AT1G14630, AT1G14640, AT1G14680, AT1G14730, AT1G14810, AT1G14890, AT1G14960, AT1G15385, AT1G15620, AT1G15670, AT1G15790, AT1G16080, AT1G16210, AT1G16220, AT1G16500, AT1G16515, AT1G16520, AT1G16750, AT1G16800, AT1G16810, AT1G16850,
AT1G16870, AT1G17080, AT1G17200, AT1G17255, AT1G17340, AT1G17410, AT1G17430, AT1G17490, AT1G17500, AT1G17630, AT1G17640, AT1G17744, AT1G17830, AT1G17860, AT1G17940, AT1G18390, AT1G18415, AT1G18470, AT1G18810, AT1G18830, AT1G19040, AT1G19086, AT1G19190, AT1G19373, AT1G19376,
AT1G19380, AT1G19450, AT1G19480, AT1G19600, AT1G19840, AT1G19880, AT1G19990, AT1G20060, AT1G20065, AT1G20360, AT1G20520, AT1G20691, AT1G20735, AT1G20750, AT1G20816, AT1G20920, AT1G20940, AT1G21050, AT1G21070, AT1G21140, AT1G21160, AT1G21327, AT1G21500, AT1G21528, AT1G21630,
AT1G21770, AT1G21810, AT1G21864, AT1G21925, AT1G21930, AT1G22067, AT1G22100, AT1G22160, AT1G22180, AT1G22420, AT1G22430, AT1G22460, AT1G22470, AT1G22767, AT1G23000, AT1G23037, AT1G23140, AT1G23205, AT1G23240, AT1G23340, AT1G23440, AT1G23500, AT1G23510, AT1G23750, AT1G23890,
AT1G24060, AT1G24130, AT1G24200, AT1G24210, AT1G24220, AT1G24256, AT1G24430, AT1G24480, AT1G24485, AT1G24577, AT1G24610, AT1G25230, AT1G25260, AT1G25360, AT1G25480, AT1G26220, AT1G26235, AT1G26240, AT1G26300, AT1G26380, AT1G26390, AT1G26400, AT1G26460, AT1G26470, AT1G26620,
AT1G26680, AT1G26710, AT1G26761, AT1G26798, AT1G26799, AT1G26921, AT1G27070, AT1G27090, AT1G27100, AT1G27120, AT1G27210, AT1G27220, AT1G27260, AT1G27400, AT1G27420, AT1G27540, AT1G27750, AT1G27890, AT1G27930, AT1G28090, AT1G28100, AT1G28160, AT1G28190, AT1G28305, AT1G28375,
AT1G28390, AT1G28540, AT1G28650, AT1G28700, AT1G28710, AT1G28720, AT1G28730, AT1G28740, AT1G28860, AT1G28870, AT1G28880, AT1G28930, AT1G29000, AT1G29100, AT1G29120, AT1G29220, AT1G29270, AT1G29530, AT1G29540, AT1G29640, AT1G29820, AT1G29840, AT1G30050, AT1G30060, AT1G30130,
AT1G30240, AT1G30470, AT1G30700, AT1G30750, AT1G30780, AT1G30814, AT1G30820, AT1G30870, AT1G30880, AT1G30920, AT1G31040, AT1G31130, AT1G31175, AT1G31240, AT1G31430, AT1G31500, AT1G31510, AT1G31540, AT1G31730, AT1G31772, AT1G31920, AT1G32030, AT1G32290, AT1G32420, AT1G32570,
AT1G32690, AT1G32780, AT1G32880, AT1G32910, AT1G33050, AT1G33055, AT1G33270, AT1G33490, AT1G33500, AT1G33530, AT1G33750, AT1G33760, AT1G33780, AT1G33840, AT1G33890, AT1G33950, AT1G34020, AT1G34095, AT1G34110, AT1G34270, AT1G34320, AT1G34340, AT1G34392, AT1G34470, AT1G34570,
AT1G34575, AT1G34580, AT1G34640, AT1G34770, AT1G35150, AT1G35170, AT1G35183, AT1G35320, AT1G35340, AT1G35350, AT1G35400, AT1G35435, AT1G35516, AT1G35610, AT1G35780, AT1G36020, AT1G36060, AT1G36070, AT1G36100, AT1G36150, AT1G36350, AT1G36622, AT1G36640, AT1G36940, AT1G38131,
AT1G42430, AT1G42525, AT1G43010, AT1G43171, AT1G43320, AT1G43610, AT1G43770, AT1G43900, AT1G43910, AT1G44080, AT1G44094, AT1G44130, AT1G44191, AT1G44608, AT1G44820, AT1G45010, AT1G45170, AT1G45180, AT1G45231, AT1G45332, AT1G45403, AT1G46912, AT1G47330, AT1G47470, AT1G47480,
AT1G47485, AT1G47640, AT1G47730, AT1G47740, AT1G47765, AT1G47780, AT1G47885, AT1G47900, AT1G47915, AT1G47920, AT1G48010, AT1G48095, AT1G48100, AT1G48230, AT1G48405, AT1G48490, AT1G48550, AT1G48560, AT1G48610, AT1G48900, AT1G48950, AT1G49000, AT1G49010, AT1G49150, AT1G49200,
AT1G49260, AT1G49330, AT1G49350, AT1G49420, AT1G49450, AT1G49460, AT1G49560, AT1G49790, AT1G49800, AT1G49952, AT1G49960, AT1G49980, AT1G50000, AT1G50040, AT1G50060, AT1G50070, AT1G50160, AT1G50220, AT1G50270, AT1G50325, AT1G50340, AT1G50350, AT1G50410, AT1G50590, AT1G50680,
AT1G50690, AT1G50720, AT1G50760, AT1G50880, AT1G50920, AT1G50954, AT1G50970, AT1G51030, AT1G51055, AT1G51080, AT1G51200, AT1G51230, AT1G51270, AT1G51300, AT1G51310, AT1G51320, AT1G51370, AT1G51400, AT1G51405, AT1G51430, AT1G51570, AT1G51580, AT1G51840, AT1G51870, AT1G52050,
AT1G52320, AT1G52342, AT1G52343, AT1G52347, AT1G52370, AT1G52430, AT1G52450, AT1G52540, AT1G52630, AT1G52700, AT1G52820, AT1G52905, AT1G53050, AT1G53070, AT1G53190, AT1G53200, AT1G53210, AT1G53282, AT1G53285, AT1G53290, AT1G53345, AT1G53400, AT1G53430, AT1G53635, AT1G53645,
AT1G53690, AT1G53980, AT1G54020, AT1G54095, AT1G54215, AT1G54240, AT1G54320, AT1G54385, AT1G54410, AT1G54420, AT1G54440, AT1G54445, AT1G54575, AT1G54650, AT1G54680, AT1G54775, AT1G54790, AT1G54820, AT1G54860, AT1G54880, AT1G55210, AT1G55240, AT1G55280, AT1G55380, AT1G55690,
AT1G55700, AT1G55790, AT1G55890, AT1G56140, AT1G56230, AT1G56270, AT1G56290, AT1G56400, AT1G56415, AT1G56418, AT1G56420, AT1G56620, AT1G56630, AT1G56670, AT1G56680, AT1G57565, AT1G57670, AT1G57700, AT1G57720, AT1G57730, AT1G57760, AT1G57775, AT1G57777, AT1G57830, AT1G57860,
AT1G58007, AT1G58050, AT1G58055, AT1G58060, AT1G58070, AT1G58110, AT1G58242, AT1G58280, AT1G58420, AT1G58460, AT1G59535, AT1G59570, AT1G59675, AT1G59722, AT1G59725, AT1G59800, AT1G59860, AT1G59960, AT1G59970, AT1G60060, AT1G60080, AT1G60095, AT1G60110, AT1G60400, AT1G60410,
AT1G60505, AT1G60525, AT1G60545, AT1G60610, AT1G60730, AT1G60740, AT1G60760, AT1G60890, AT1G60900, AT1G61060, AT1G61105, AT1G61150, AT1G61170, AT1G61400, AT1G61410, AT1G61415, AT1G61440, AT1G61450, AT1G61460, AT1G61470, AT1G61475, AT1G61600, AT1G61620, AT1G61640, AT1G61667,
AT1G61670, AT1G61688, AT1G61750, AT1G61890, AT1G61910, AT1G61960, AT1G62020, AT1G62085, AT1G62190, AT1G62225, AT1G62290, AT1G62350, AT1G62510, AT1G62770, AT1G62780, AT1G62790, AT1G62935, AT1G62970, AT1G63170, AT1G63205, AT1G63206, AT1G63295, AT1G63420, AT1G63522, AT1G63530,
AT1G63600, AT1G63610, AT1G63770, AT1G63810, AT1G63820, AT1G63830, AT1G63840, AT1G64100, AT1G64300, AT1G64563, AT1G64580, AT1G64610, AT1G64870, AT1G64890, AT1G64920, AT1G65200, AT1G65220, AT1G65484, AT1G65500, AT1G65550, AT1G65570, AT1G65845, AT1G65850, AT1G65900, AT1G65907,
AT1G65920, AT1G65990, AT1G66000, AT1G66045, AT1G66173, AT1G66260, AT1G66450, AT1G66475, AT1G66500, AT1G66530, AT1G66540, AT1G66630, AT1G66640, AT1G66720, AT1G66830, AT1G66900, AT1G66930, AT1G67060, AT1G67120, AT1G67148, AT1G67210, AT1G67328, AT1G67340, AT1G67350, AT1G67420,
AT1G67480, AT1G67570, AT1G67680, AT1G67690, AT1G67760, AT1G68185, AT1G68200, AT1G68238, AT1G68250, AT1G68330, AT1G68360, AT1G68390, AT1G68440, AT1G68580, AT1G68670, AT1G68862, AT1G69030, AT1G69060, AT1G69190, AT1G69252, AT1G69330, AT1G69340, AT1G69400, AT1G69420, AT1G69450,
AT1G69480, AT1G69550, AT1G69587, AT1G69790, AT1G69900, AT1G70030, AT1G70050, AT1G70080, AT1G70220, AT1G70400, AT1G70420, AT1G70450, AT1G70518, AT1G70750, AT1G70790, AT1G70880, AT1G70900, AT1G71360, AT1G71760, AT1G71870, AT1G71900, AT1G71940, AT1G71950, AT1G71970, AT1G72250,
AT1G72490, AT1G72510, AT1G72580, AT1G72590, AT1G72645, AT1G72700, AT1G72740, AT1G72760, AT1G72840, AT1G72850, AT1G72860, AT1G72950, AT1G73020, AT1G73200, AT1G73350, AT1G73430, AT1G73460, AT1G73510, AT1G73530, AT1G74010, AT1G74360, AT1G74450, AT1G74790, AT1G74820, AT1G74990,
AT1G75000, AT1G75060, AT1G75070, AT1G75150, AT1G75160, AT1G75230, AT1G75290, AT1G75295, AT1G75370, AT1G75420, AT1G75590, AT1G75640, AT1G75650, AT1G75710, AT1G75960, AT1G76020, AT1G76110, AT1G76230, AT1G76480, AT1G76580, AT1G76600, AT1G76660, AT1G76705, AT1G76870, AT1G76955,
AT1G76980, AT1G77122, AT1G77260, AT1G77270, AT1G77280, AT1G77400, AT1G77405, AT1G77460, AT1G77560, AT1G77580, AT1G77600, AT1G77610, AT1G77650, AT1G77750, AT1G77940, AT1G77960, AT1G78200, AT1G78250, AT1G78260, AT1G78480, AT1G78820, AT1G78840, AT1G79160, AT1G79190, AT1G79210,
AT1G79220, AT1G79640, AT1G80360, AT1G80450, AT1G80500, AT1G80630, AT1G80640, AT1G80930, AT1G80940, AT1G80960, AT2G01010, AT2G01023, AT2G01175, AT2G01410, AT2G01440, AT2G01560, AT2G01600, AT2G01610, AT2G01990, AT2G02026, AT2G02510, AT2G02720, AT2G02730, AT2G03110, AT2G03240,
AT2G03250, AT2G03350, AT2G03390, AT2G03410, AT2G03430, AT2G03560, AT2G03667, AT2G03690, AT2G03700, AT2G03780, AT2G03913, AT2G03937, AT2G04031, AT2G04034, AT2G04037, AT2G04100, AT2G04220, AT2G04230, AT2G04235, AT2G04360, AT2G04480, AT2G04500, AT2G04690, AT2G04700, AT2G04790,
AT2G04860, AT2G04870, AT2G04925, AT2G05050, AT2G05250, AT2G05270, AT2G05310, AT2G05330, AT2G05400, AT2G05590, AT2G05632, AT2G05635, AT2G05765, AT2G05812, AT2G05830, AT2G05910, AT2G06000, AT2G06002, AT2G06020, AT2G06090, AT2G06420, AT2G07042, AT2G07120, AT2G07170, AT2G07180,
AT2G07215, AT2G07521, AT2G08986, AT2G09795, AT2G10537, AT2G10608, AT2G10921, AT2G11005, AT2G11010, AT2G11271, AT2G11462, AT2G11522, AT2G12875, AT2G13126, AT2G13290, AT2G13295, AT2G13363, AT2G13550, AT2G13665, AT2G13690, AT2G14000, AT2G14045, AT2G14095, AT2G14288, AT2G14289,
AT2G14290, AT2G14440, AT2G14520, AT2G14830, AT2G14846, AT2G14850, AT2G14860, AT2G14878, AT2G14910, AT2G15020, AT2G15327, AT2G15360, AT2G15555, AT2G15560, AT2G15580, AT2G15610, AT2G15630, AT2G15690, AT2G15760, AT2G15830, AT2G15980, AT2G16005, AT2G16015, AT2G16016, AT2G16030,
AT2G16040, AT2G16220, AT2G16230, AT2G16240, AT2G16245, AT2G16340, AT2G16405, AT2G16460, AT2G16490, AT2G16505, AT2G16620, AT2G16660, AT2G16710, AT2G16760, AT2G16835, AT2G16860, AT2G16890, AT2G16900, AT2G16930, AT2G16940, AT2G16955, AT2G17300, AT2G17305, AT2G17410, AT2G17442,
AT2G17500, AT2G17530, AT2G17650, AT2G17787, AT2G17830, AT2G17850, AT2G17930, AT2G17940, AT2G17970, AT2G17972, AT2G18070, AT2G18090, AT2G18140, AT2G18150, AT2G18162, AT2G18220, AT2G18240, AT2G18465, AT2G18490, AT2G18560, AT2G18600, AT2G18630, AT2G18670, AT2G18750, AT2G18810,
AT2G18840, AT2G18850, AT2G18940, AT2G18970, AT2G19010, AT2G19060, AT2G19220, AT2G19290, AT2G19320, AT2G19385, AT2G19410, AT2G19440, AT2G19680, AT2G19790, AT2G19850, AT2G19870, AT2G19880, AT2G20030, AT2G20050, AT2G20060, AT2G20070, AT2G20100, AT2G20110, AT2G20150, AT2G20230,
AT2G20320, AT2G20330, AT2G20605, AT2G20635, AT2G21130, AT2G21188, AT2G21190, AT2G21385, AT2G21440, AT2G21520, AT2G21655, AT2G21930, AT2G21990, AT2G22070, AT2G22100, AT2G22155, AT2G22200, AT2G22230, AT2G22241, AT2G22270, AT2G22320, AT2G22340, AT2G22460, AT2G22520, AT2G22590,
AT2G22600, AT2G22610, AT2G22720, AT2G22790, AT2G22805, AT2G22930, AT2G22941, AT2G22955, AT2G23020, AT2G23060, AT2G23067, AT2G23090, AT2G23093, AT2G23148, AT2G23230, AT2G23270, AT2G23530, AT2G23540, AT2G23680, AT2G23690, AT2G23820, AT2G23840, AT2G23890, AT2G23900, AT2G23920,
AT2G23960, AT2G23970, AT2G23985, AT2G24030, AT2G24240, AT2G24285, AT2G24290, AT2G24330, AT2G24400, AT2G24530, AT2G24550, AT2G24670, AT2G24690, AT2G24692, AT2G24693, AT2G24735, AT2G24830, AT2G24834, AT2G24950, AT2G24970, AT2G25130, AT2G25169, AT2G25185, AT2G25310, AT2G25330,
AT2G25350, AT2G25355, AT2G25370, AT2G25480, AT2G25520, AT2G25590, AT2G25605, AT2G25670, AT2G25740, AT2G25760, AT2G25964, AT2G25970, AT2G26120, AT2G26230, AT2G26240, AT2G26440, AT2G26500, AT2G26520, AT2G26680, AT2G26695, AT2G26730, AT2G26865, AT2G27180, AT2G27200, AT2G27240,
AT2G27390, AT2G27590, AT2G27610, AT2G27680, AT2G27830, AT2G28010, AT2G28080, AT2G28220, AT2G28310, AT2G28330, AT2G28370, AT2G28400, AT2G28401, AT2G28410, AT2G28570, AT2G28580, AT2G28620, AT2G28780, AT2G28870, AT2G29060, AT2G29065, AT2G29620, AT2G29670, AT2G29910, AT2G30090,
AT2G30100, AT2G30120, AT2G30460, AT2G30600, AT2G30615, AT2G30620, AT2G30695, AT2G30720, AT2G30810, AT2G30820, AT2G31218, AT2G31220, AT2G31345, AT2G31480, AT2G31490, AT2G31580, AT2G31585, AT2G31620, AT2G31862, AT2G31902, AT2G32030, AT2G32040, AT2G32160, AT2G32310, AT2G32415,
AT2G32430, AT2G32500, AT2G32520, AT2G32630, AT2G32760, AT2G32880, AT2G32885, AT2G33510, AT2G33760, AT2G33780, AT2G33793, AT2G34020, AT2G34110, AT2G34170, AT2G34315, AT2G34320, AT2G34350, AT2G34590, AT2G34610, AT2G34620, AT2G34670, AT2G35075, AT2G35250, AT2G35260, AT2G35310,
AT2G35390, AT2G35410, AT2G35615, AT2G35658, AT2G35680, AT2G35850, AT2G36110, AT2G36200, AT2G36240, AT2G36540, AT2G36550, AT2G36560, AT2G36670, AT2G36720, AT2G36730, AT2G36770, AT2G36780, AT2G36792, AT2G36810, AT2G36854, AT2G36860, AT2G36950, AT2G37000, AT2G37420, AT2G37440,
AT2G37540, AT2G37580, AT2G37610, AT2G37700, AT2G37750, AT2G37880, AT2G37990, AT2G38330, AT2G38370, AT2G38380, AT2G38500, AT2G38630, AT2G38646, AT2G38690, AT2G38695, AT2G38780, AT2G38820, AT2G38890, AT2G38995, AT2G39000, AT2G39300, AT2G39410, AT2G39540, AT2G39650, AT2G39851,
AT2G39950, AT2G40116, AT2G40200, AT2G40233, AT2G40390, AT2G40520, AT2G40620, AT2G40630, AT2G40720, AT2G40745, AT2G40760, AT2G41120, AT2G41130, AT2G41342, AT2G41451, AT2G41610, AT2G41670, AT2G41710, AT2G41790, AT2G41920, AT2G42080, AT2G42100, AT2G42230, AT2G42240, AT2G42290,
AT2G42300, AT2G42330, AT2G42420, AT2G42520, AT2G42660, AT2G42770, AT2G42780, AT2G42835, AT2G43018, AT2G43120, AT2G43210, AT2G43240, AT2G43250, AT2G43270, AT2G43340, AT2G43480, AT2G43550, AT2G43890, AT2G44060, AT2G44130, AT2G44210, AT2G44250, AT2G44320, AT2G44330, AT2G44430,
AT2G44581, AT2G44940, AT2G45010, AT2G45320, AT2G45380, AT2G45390, AT2G45720, AT2G45750, AT2G46000, AT2G46150, AT2G46170, AT2G46250, AT2G46320, AT2G46380, AT2G46550, AT2G46630, AT2G46690, AT2G46940, AT2G47010, AT2G47020, AT2G47090, AT2G47280, AT2G47350, AT2G47540, AT2G47550,
AT2G47640, AT3G01230, AT3G01240, AT3G01250, AT3G01260, AT3G01313, AT3G01316, AT3G01324, AT3G01331, AT3G01410, AT3G01435, AT3G01516, AT3G01710, AT3G01810, AT3G02160, AT3G02250, AT3G02290, AT3G02500, AT3G02590, AT3G02700, AT3G02710, AT3G02880, AT3G02910, AT3G03000, AT3G03060,
AT3G03080, AT3G03170, AT3G03270, AT3G03272, AT3G03280, AT3G03370, AT3G03510, AT3G03580, AT3G04170, AT3G04190, AT3G04270, AT3G04560, AT3G04732, AT3G04760, AT3G04850, AT3G04854, AT3G04997, AT3G05000, AT3G05110, AT3G05130, AT3G05152, AT3G05160, AT3G05170, AT3G05250, AT3G05260,
AT3G05545, AT3G05725, AT3G05830, AT3G05858, AT3G05935, AT3G05937, AT3G05950, AT3G05975, AT3G06145, AT3G06340, AT3G06390, AT3G06530, AT3G06600, AT3G06610, AT3G06640, AT3G06690, AT3G06780, AT3G06895, AT3G07030, AT3G07070, AT3G07200, AT3G07310, AT3G07350, AT3G07510, AT3G07530,
AT3G07540, AT3G07660, AT3G07670, AT3G07760, AT3G07870, AT3G07890, AT3G07900, AT3G08762, AT3G08820, AT3G08930, AT3G08943, AT3G08947, AT3G09010, AT3G09080, AT3G09140, AT3G09280, AT3G09505, AT3G09540, AT3G09550, AT3G09620, AT3G09630, AT3G09735, AT3G09760, AT3G09850, AT3G09863,
AT3G10090, AT3G10120, AT3G10180, AT3G10190, AT3G10195, AT3G10200, AT3G10290, AT3G10300, AT3G10310, AT3G10585, AT3G10810, AT3G10815, AT3G10820, AT3G10910, AT3G10912, AT3G10970, AT3G10974, AT3G10990, AT3G11000, AT3G11250, AT3G11310, AT3G11591, AT3G11680, AT3G11720, AT3G11825,
AT3G11880, AT3G11920, AT3G12170, AT3G12440, AT3G12460, AT3G12620, AT3G12910, AT3G12955, AT3G13000, AT3G13010, AT3G13120, AT3G13130, AT3G13160, AT3G13175, AT3G13227, AT3G13310, AT3G13370, AT3G13404, AT3G13435, AT3G13580, AT3G13594, AT3G13610, AT3G13650, AT3G13660, AT3G13677,
AT3G13686, AT3G13690, AT3G13700, AT3G13840, AT3G14205, AT3G14240, AT3G14530, AT3G14540, AT3G14595, AT3G14740, AT3G14820, AT3G15111, AT3G15140, AT3G15358, AT3G15380, AT3G15470, AT3G15480, AT3G15490, AT3G15518, AT3G15530, AT3G15534, AT3G15536, AT3G15548, AT3G15550, AT3G15585,
AT3G15605, AT3G15680, AT3G15710, AT3G15720, AT3G15770, AT3G15810, AT3G15890, AT3G15940, AT3G16020, AT3G16060, AT3G16080, AT3G16190, AT3G16220, AT3G16230, AT3G16530, AT3G16590, AT3G16895, AT3G16900, AT3G16940, AT3G16990, AT3G17140, AT3G17150, AT3G17155, AT3G17160, AT3G17265,
AT3G17340, AT3G17350, AT3G17480, AT3G17490, AT3G17620, AT3G17626, AT3G17712, AT3G17740, AT3G17750, AT3G17770, AT3G17780, AT3G17830, AT3G17940, AT3G17950, AT3G18250, AT3G18280, AT3G18282, AT3G18330, AT3G18470, AT3G18500, AT3G18700, AT3G18770, AT3G18815, AT3G18870, AT3G18952,
AT3G19230, AT3G19240, AT3G19360, AT3G19508, AT3G19630, AT3G19690, AT3G19790, AT3G19800, AT3G19895, AT3G19910, AT3G20030, AT3G20150, AT3G20155, AT3G20380, AT3G20450, AT3G20490, AT3G20590, AT3G20790, AT3G20800, AT3G20900, AT3G21120, AT3G21480, AT3G21530, AT3G21690, AT3G21755,
AT3G21910, AT3G21940, AT3G21945, AT3G21960, AT3G21980, AT3G22080, AT3G22090, AT3G22104, AT3G22180, AT3G22230, AT3G22260, AT3G22275, AT3G22410, AT3G22436, AT3G22440, AT3G22470, AT3G22560, AT3G22800, AT3G22910, AT3G22980, AT3G23040, AT3G23060, AT3G23160, AT3G23171, AT3G23190,
AT3G23255, AT3G23530, AT3G23850, AT3G24120, AT3G24180, AT3G24190, AT3G24200, AT3G24210, AT3G24230, AT3G24330, AT3G24460, AT3G24465, AT3G24506, AT3G24508, AT3G24513, AT3G24530, AT3G24610, AT3G24614, AT3G24615, AT3G24640, AT3G24700, AT3G24730, AT3G24780, AT3G24790, AT3G24830,
AT3G25011, AT3G25013, AT3G25080, AT3G25190, AT3G25200, AT3G25210, AT3G25280, AT3G25430, AT3G25480, AT3G25510, AT3G25590, AT3G25660, AT3G25670, AT3G25680, AT3G25810, AT3G25840, AT3G25910, AT3G25960, AT3G26000, AT3G26070, AT3G26240, AT3G26250, AT3G26340, AT3G26380, AT3G26445,
AT3G26511, AT3G26590, AT3G26700, AT3G26730, AT3G26747, AT3G26750, AT3G26760, AT3G26800, AT3G26890, AT3G27090, AT3G27110, AT3G27150, AT3G27240, AT3G27250, AT3G27329, AT3G27410, AT3G27415, AT3G27470, AT3G27473, AT3G27610, AT3G27630, AT3G27640, AT3G27835, AT3G27880, AT3G27884,
AT3G27900, AT3G27950, AT3G27968, AT3G27970, AT3G27990, AT3G28370, AT3G28410, AT3G28490, AT3G28510, AT3G28520, AT3G28550, AT3G28640, AT3G28670, AT3G28680, AT3G28715, AT3G28720, AT3G28850, AT3G28880, AT3G28925, AT3G28940, AT3G28990, AT3G29000, AT3G29060, AT3G29070, AT3G29075,
AT3G29152, AT3G29255, AT3G29260, AT3G29305, AT3G29310, AT3G29375, AT3G29635, AT3G29636, AT3G30247, AT3G30280, AT3G30300, AT3G30345, AT3G30380, AT3G30390, AT3G30456, AT3G30820, AT3G30841, AT3G32040, AT3G32904, AT3G32940, AT3G32980, AT3G33187, AT3G41761, AT3G42140, AT3G42630,
AT3G42770, AT3G42800, AT3G42830, AT3G42860, AT3G42870, AT3G43120, AT3G43180, AT3G43220, AT3G43240, AT3G43402, AT3G43470, AT3G43520, AT3G43583, AT3G43660, AT3G43670, AT3G43740, AT3G43833, AT3G43840, AT3G43880, AT3G44091, AT3G44100, AT3G44115, AT3G44160, AT3G44235, AT3G44280,
AT3G44590, AT3G44700, AT3G44713, AT3G44718, AT3G44755, AT3G44783, AT3G44830, AT3G44955, AT3G44960, AT3G45090, AT3G45210, AT3G45243, AT3G45245, AT3G45252, AT3G45275, AT3G45310, AT3G45320, AT3G45330, AT3G45570, AT3G45580, AT3G45620, AT3G45630, AT3G45673, AT3G45710, AT3G45800,
AT3G45850, AT3G46050, AT3G46110, AT3G46140, AT3G46410, AT3G46470, AT3G46480, AT3G46540, AT3G46630, AT3G46680, AT3G46730, AT3G46901, AT3G46990, AT3G47020, AT3G47140, AT3G47250, AT3G47295, AT3G47490, AT3G47530, AT3G47580, AT3G47680, AT3G47910, AT3G47920, AT3G48070, AT3G48120,
AT3G48209, AT3G48210, AT3G48220, AT3G48540, AT3G48640, AT3G48790, AT3G48900, AT3G48940, AT3G48970, AT3G49020, AT3G49040, AT3G49115, AT3G49160, AT3G49210, AT3G49230, AT3G49300, AT3G49310, AT3G49350, AT3G49410, AT3G49540, AT3G49630, AT3G49650, AT3G49710, AT3G49900, AT3G49910,
AT3G49980, AT3G50020, AT3G50050, AT3G50180, AT3G50210, AT3G50380, AT3G50390, AT3G50420, AT3G50430, AT3G50540, AT3G50570, AT3G50580, AT3G50620, AT3G50910, AT3G50940, AT3G50990, AT3G51057, AT3G51070, AT3G51120, AT3G51190, AT3G51210, AT3G51660, AT3G51670, AT3G51950, AT3G51980,
AT3G51990, AT3G52480, AT3G52550, AT3G52561, AT3G52605, AT3G52630, AT3G52700, AT3G52730, AT3G52800, AT3G52920, AT3G52990, AT3G53050, AT3G53080, AT3G53140, AT3G53170, AT3G53310, AT3G53490, AT3G53930, AT3G53940, AT3G53990, AT3G54070, AT3G54080, AT3G54310, AT3G54570, AT3G54630,
AT3G54680, AT3G54780, AT3G54790, AT3G54800, AT3G55060, AT3G55252, AT3G55490, AT3G55677, AT3G55720, AT3G55790, AT3G55795, AT3G55810, AT3G55820, AT3G55920, AT3G56210, AT3G56390, AT3G56460, AT3G56470, AT3G56570, AT3G56730, AT3G56750, AT3G56880, AT3G57070, AT3G57072, AT3G57120,
AT3G57157, AT3G57170, AT3G57200, AT3G57280, AT3G57310, AT3G57320, AT3G57400, AT3G57450, AT3G57700, AT3G57830, AT3G58000, AT3G58090, AT3G58110, AT3G58180, AT3G58290, AT3G58440, AT3G58450, AT3G58510, AT3G58550, AT3G58580, AT3G58670, AT3G58730, AT3G58760, AT3G59020, AT3G59070,
AT3G59080, AT3G59190, AT3G59340, AT3G59350, AT3G59370, AT3G59450, AT3G59480, AT3G59510, AT3G59540, AT3G59590, AT3G59940, AT3G60150, AT3G60210, AT3G60238, AT3G60260, AT3G60440, AT3G60470, AT3G60650, AT3G60700, AT3G60850, AT3G60960, AT3G61118, AT3G61310, AT3G61320, AT3G61400,
AT3G61410, AT3G61500, AT3G61610, AT3G61660, AT3G61930, AT3G62060, AT3G62180, AT3G62190, AT3G62200, AT3G62350, AT3G62499, AT3G62500, AT3G62560, AT3G62630, AT3G62810, AT3G62907, AT3G62970, AT3G63003, AT3G63006, AT3G63090, AT3G63460, AT4G00124, AT4G00610, AT4G00752, AT4G00755,
AT4G00880, AT4G00890, AT4G00940, AT4G00955, AT4G01020, AT4G01090, AT4G01210, AT4G01328, AT4G01330, AT4G01350, AT4G01455, AT4G01516, AT4G01570, AT4G01671, AT4G01700, AT4G01730, AT4G01897, AT4G01920, AT4G01925, AT4G01990, AT4G02000, AT4G02005, AT4G02030, AT4G02110, AT4G02180,
AT4G02310, AT4G02410, AT4G02480, AT4G02530, AT4G02550, AT4G02555, AT4G02610, AT4G02830, AT4G02840, AT4G02871, AT4G02880, AT4G02930, AT4G03030, AT4G03090, AT4G03100, AT4G03130, AT4G03140, AT4G03580, AT4G03600, AT4G03610, AT4G03635, AT4G03728, AT4G03811, AT4G03827, AT4G04077,
AT4G04190, AT4G04200, AT4G04320, AT4G04340, AT4G04460, AT4G04925, AT4G04940, AT4G04957, AT4G05060, AT4G05090, AT4G05475, AT4G05497, AT4G05620, AT4G06536, AT4G06688, AT4G07380, AT4G07408, AT4G07515, AT4G07524, AT4G07825, AT4G07950, AT4G07965, AT4G08025, AT4G08170, AT4G08176,
AT4G08190, AT4G08240, AT4G08380, AT4G08406, AT4G08455, AT4G08485, AT4G08520, AT4G08530, AT4G08555, AT4G08691, AT4G08875, AT4G08876, AT4G09060, AT4G09070, AT4G09100, AT4G09130, AT4G09150, AT4G09190, AT4G09340, AT4G09520, AT4G09530, AT4G09620, AT4G09630, AT4G09770, AT4G09775,
AT4G09810, AT4G10030, AT4G10050, AT4G10060, AT4G10080, AT4G10110, AT4G10130, AT4G10140, AT4G10150, AT4G10160, AT4G10290, AT4G10450, AT4G10507, AT4G10510, AT4G10520, AT4G10530, AT4G10630, AT4G10810, AT4G10890, AT4G10910, AT4G11000, AT4G11020, AT4G11100, AT4G11175, AT4G11230,
AT4G11310, AT4G11400, AT4G11670, AT4G11750, AT4G11770, AT4G11860, AT4G11930, AT4G11940, AT4G12060, AT4G12405, AT4G12540, AT4G12650, AT4G12670, AT4G12900, AT4G12917, AT4G13040, AT4G13070, AT4G13150, AT4G13160, AT4G13180, AT4G13220, AT4G13230, AT4G13320, AT4G13360, AT4G13370,
AT4G13450, AT4G13550, AT4G13620, AT4G13710, AT4G13760, AT4G13780, AT4G13885, AT4G13970, AT4G14104, AT4G14105, AT4G14145, AT4G14190, AT4G14230, AT4G14358, AT4G14370, AT4G14695, AT4G14780, AT4G15040, AT4G15056, AT4G15060, AT4G15061, AT4G15140, AT4G15270, AT4G15430, AT4G15460,
AT4G15470, AT4G15620, AT4G15700, AT4G15790, AT4G15810, AT4G15820, AT4G15975, AT4G16000, AT4G16045, AT4G16100, AT4G16146, AT4G16165, AT4G16195, AT4G16220, AT4G16230, AT4G16430, AT4G16610, AT4G16660, AT4G16750, AT4G16770, AT4G16790, AT4G17000, AT4G17210, AT4G17240, AT4G17245
